tramadol
Homo sapiens, DrugCentral

Targets (6):
- OPRD1 (opioid receptor delta 1): pKi 8.03; gpcr
- SLC22A1 (solute carrier family 22 member 1): pIC50 4.28; transporter
- OPRK1 (opioid receptor kappa 1): pKi 7.85; gpcr
- SLC6A2 (solute carrier family 6 member 2): pIC50 6.1; transporter
- SLC6A4 (solute carrier family 6 member 4): pIC50 5.83; transporter
- OPRM1 (opioid receptor mu 1): agonist; mechanism of action; pKi 5.8; gpcr
